cellular response to toxic substance
Arabidopsis thaliana, Gene Ontology annotations

Any process that results in a change in state or activity of a cell (in terms of movement, secretion, enzyme production, gene expression, etc.) as a result of a toxic stimulus.

Identifier: GO:0097237
Parent terms: is a response to toxic substance; is a cellular response to chemical stimulus
Child terms with annotated genes: cellular detoxification (196)
Aspect: biological process
Evidence codes: IMP mutant phenotype

Genes annotated directly (1):
- AT5G05600 (2-oxoglutarate (2OG) and Fe(II)-dependent oxygenase superfamily protein): acts upstream of or within, IMP PMID:27637093

Further genes annotated to more specific terms (196):
2-Cys Prx B, ABCG37, ABCI4, ABCI5, ADH1, ADK1, ADK2, ALDH10A8, ALDH10A9, ALPHA DOX2, ANNAT1, APX1, APX2, APX3, APX5, APX6, AT1G02260, AT1G05240, AT1G05250, AT1G08110, AT1G14550, AT1G19230, AT1G19550, AT1G22430, AT1G22440,
AT1G24110, AT1G30870, AT1G32780, AT1G34510, AT1G44970, AT1G49570, AT1G60420, AT1G60740, AT1G64710, AT1G65820, AT1G65990, AT1G67280, AT1G68850, AT1G71695, AT1G77100, AT2G07773, AT2G18140, AT2G18150, AT2G18980, AT2G22420, AT2G24800, AT2G34060, AT2G35380, AT2G37130, AT2G38380,
AT2G38390, AT2G39040, AT2G41480, AT2G41705, AT2G43480, AT2G46320, AT3G01190, AT3G03670, AT3G11630, AT3G17070, AT3G21770, AT3G28200, AT3G32980, AT3G42570, AT3G45810, AT3G49960, AT3G50990, AT3G52960, AT3G56350, AT4G04880, AT4G08780, AT4G11230, AT4G11290, AT4G13540, AT4G16270,
AT4G17690, AT4G22110, AT4G25090, AT4G25980, AT4G26010, AT4G30170, AT4G31240, AT4G31760, AT4G33420, AT4G33870, AT4G36430, AT4G37520, AT4G37530, AT5G06580, AT5G06730, AT5G14130, AT5G15180, AT5G17820, AT5G19880, AT5G19890, AT5G24070, AT5G24760, AT5G36270, AT5G39580, AT5G40150,
AT5G42250, AT5G47000, AT5G51890, AT5G58390, AT5G58400, AT5G60010, AT5G64100, AT5G64110, AT5G64120, AT5G66390, AtMg00910, CAD1, CAT1, CAT2, CAT3, CCS, ccsA, CDT1, CM1, CSD1, CSD2, CSD3, DHAR1, DHAR2, DHAR3,
DJ1A, DJ1B, DJ1C, DJ1D, DOX1, FSD1, FSD2, FSD3, GLX1, GLX2-1, GLX2-4, GLX2-5, GLY2, GLYI4, GPX1, GPX2, GPX3, GPX4, GPX5, GPX6, GPX7, GPX8, GR, GR1, GrxC5,
GSTF9, HOT5, LSU1, LSU2, LSU3, LSU4, MSD1, MT3, MTM1, MYB49, MYB72, NTRA, NTRB, NTRC, PA2, PAP1, PAP17, PAP26, PCS2, PEN3, PER1, PER4, PER64, Prx37, PRX52,
PRXCA, PRXCB, PRXIIF, PRXQ, PRXR1, RBOH F, RBOHA, RBOHB, RBOHD, RCI3, RHD2, RHS18, RHS19, SAPX, SELT, SFGH, SRX, TAPX, TL29, TPX1, TPX2
